Neonatal intrahepatic cholestasis caused by citrin deficiency
Homo sapiens, Enrichr library Rare Diseases AutoRIF ARCHS4 Predictions

Set type: genes associated with a disease
Resource: https://amp.pharm.mssm.edu/geneshot/

Genes (200):
SLC22A1, MBL2, PLG, RBP4, CFI, GLTPD2, F12, SERPINA1, APOH, HNF4A, CP, HAO1, TMPRSS6, F7, F13B, EHHADH, DUSP9, PROC, HLF, FGA, MTARC2, ABCB4, RNF128, ACOX2, HPR,
C4B_2, ABCC2, VTN, UGT2B10, ACSM2A, POR, CYP4A11, SLCO1B1, SHMT1, FMO5, PC, NR1I2, C3P1, ADH6, SMLR1, SEC16B, ARG1, UGT2B7, OTC, CES1, TM4SF5, CPN1, SLC39A14, UGT2B27P, GLUD1,
SERPINA11, APOB, CYP2C18, SEMA4G, ITIH2, MST1P2, HRG, A1CF, ITIH4, PLGLB2, CYP2A6, GLYCTK, ABCC6, MST1, PCYT2, AKR1C4, GYS2, ASGR2, AMBP, RP11-903H12.5, ABCG5, TDO2, APOM, DPYS, ORM1,
SLC25A47, IGFBP1, GPT2, ARSL, INHBC, ANG, SLC2A2, UGT1A3, TF, C2orf72, RBP5, AFM, HPD, EPHX1, C4A, ACY1, C4B, C3, SAA4, F5, RP4-608O15.3, ITIH3, FABP1, PAH, ACSM5,
A2M, BHMT2, BPIFB2, SORD, SLC38A3, SERPINA5, F9, SERPINF1, AGFG2, CFHR2, C4BPA, F11, GJB1, GCKR, ACSM2B, ANGPTL3, SERPINF2, UGT2B4, C5, CYP2E1, ADH1A, CFB, NR1H4, CYP2C9, APOC4-APOC2,
SLC22A7, HAO2, FGFR4, SELENOP, ENTPD5, F2, C6, RAB17, FGB, ACSS3, CFHR5, AGXT, HABP2, APOA2, PROS1, UGT1A4, ORM2, C8A, SLC28A1, C9, AHSG, MAT1A, G6PC1, HGFAC, ALDH4A1,
MTND4P20, CPB2, ADH4, SERPINC1, UNC93A, CYP4F2, HPN, ABCG8, HP, AOX1, GPC3, HSD17B6, PCSK6, PLA2G12B, HGD, PON1, RP11-404G16.2, APOC2, AGT, CYP8B1, FTCD, ACOT12, APOC1, BAAT, SERPINA7,
SLC13A5, AGXT2, UROC1, PRODH2, FGG, MLXIPL, ALB, KNG1, APOC3, HMGCS2, ITIH1, RGN, CRYAA, FGL1, HYAL1, SERPINA4, PIPOX, C8B, F10, CYP2C8, HPX, ASGR1, APOA5, SERPIND1, PCK2
